abnormal inferior horn of thyroid cartilage morphology
Mus musculus, Mouse Genome Informatics, Mammalian Phenotype annotations of single-gene genotypes

any structural anomaly of either of a pair of downward projections from the posterior border of the thyroid cartilage; it is short and thick, directed downward, with a slight inclination forward and medialward, and presents, on the medial side of its tip, a small oval articular facet for articulation with the side of the cricoid cartilage

Identifier: MP:0030871
Synonyms: abnormal cornu inferius cartilaginis thyroideae morphology; abnormal inferior cornu of thyroid cartilage morphology
Parent terms: is a abnormal thyroid cartilage morphology

Genes whose perturbation gives this phenotype (1):
- Pax9 (paired box 9): Pax9<tm1Rbal>/Pax9<tm1Rbal> PMID:34615475
